Organism: Macaca mulatta
Source: Gene Ontology annotations
Aspect: biological process
Evidence codes: IEA electronic annotation

Genes annotated directly: involved in, IEA (4):
- CFL2 (cofilin 2)
- F2RL1 (F2R like trypsin receptor 1)
- PLEK (pleckstrin)
- VIL1 (villin 1)

Further genes annotated to more specific terms (4):
ACTN2, CARMIL1, CARMIL2, CRACD

GO term: positive regulation of actin filament depolymerization
Any process that activates or increases the frequency, rate or extent of actin depolymerization.
Identifier: GO:0030836
Synonyms: actin filament destabilization; positive regulation of actin depolymerization; up regulation of actin filament depolymerization; up-regulation of actin filament depolymerization; upregulation of actin filament depolymerization
Parent terms: is a regulation of actin filament depolymerization; is a positive regulation of cytoskeleton organization; is a positive regulation of protein depolymerization; is a positive regulation of supramolecular fiber organization
Regulates: positively regulates actin filament depolymerization
Child terms with annotated genes: actin filament uncapping (2); negative regulation of barbed-end actin filament capping (3)
